Disease: immunodeficiency 92
Species: Rattus norvegicus
Database: Rat Genome Database disease ontology annotations
Description: A primary immunodeficiency disease that is characterized by the onset of recurrent infections in infancy or early childhood and that has material basis in homozygous mutation in the REL gene on chromosome 2p16.
Identifier: DOID:0061062
Synonyms: IMD92
Parent terms: is a autosomal recessive disease; is a primary immunodeficiency disease
Evidence codes: ISO sequence orthology

Genes annotated directly (1):
- Rel (REL proto-oncogene, NF-kB subunit): ISO from OMIM; ISO from ClinVar PMID:25741868
